Gene list: ADRBK1
Species: Homo sapiens
Database: Harmonizome dataset Pathway Commons Protein-Protein Interactions
Description: adrenergic, beta, receptor kinase 1. The product of this gene phosphorylates the beta-2-adrenergic receptor and appears to mediate agonist-specific desensitization observed at high agonist concentrations. This protein is an ubiquitous cytosolic enzyme that specifically phosphorylates the activated form of the beta-adrenergic and related G-protein-coupled receptors. Abnormal coupling of beta-adrenergic receptor to G protein is involved in the pathogenesis of the failing heart. [provided by RefSeq, Jul 2008] (NCBI Entrez Gene Database, 156)
Link: http://www.ncbi.nlm.nih.gov/gene/156
Set type: interacting protein
Association: protein-protein associations from low-throughput or high-throughput protein-protein interaction data
Measurement: association by data aggregation

Genes (486):
CANX, EIF3B, ADRB2, SNCA, GNRHR, IPO9, EPHA2, PABPC4, UBE3C, COLGALT1, CPT1A, COPE, NEK9, PCBP1, HTR5A, ARHGAP4, FBXO25, COPA, PFKL, ADK, SEC63, PSMD6, KARS1, EIF3D, CDC37,
CCR5, GNG3, PLOD1, SMARCB1, PDHB, KIF5B, MSN, ELMO2, DYNC1I2, ALAD, SCCPDH, NCAPG, SLC7A5, GNG11, PRKCD, TUBAL3, GNAO1, TUBB4A, TPM2, GNG2, HDAC5, GNA12, STXBP2, CHI3L1, PPT1,
PPP2R2A, NSF, PSMC3, XPO7, HNRNPM, RHO, HSPD1, PRMT1, VARS1, SEC23B, PRKACB, ACTN4, GFPT1, GRM2, RPLP0, PSMD7, ATP5F1B, HSP90AB1, TARS1, KIF5C, CHRM1, TNPO1, KTN1, PRKCG, PABPC3,
CNOT10, ERGIC3, MAPK13, LARS1, RPS6KA2, SQOR, AGT, CORO7, ACTG2, HTR1A, CCT8, CDK2, DPYSL2, CTPS2, PSMC5, XPO1, APEH, DNAJA1, SH3BP1, LRRC8C, GFPT2, ATP2B2, HSPA9, SUMO1, AGTR1,
HTR1B, DRD2, RRM1, CHRM5, ATG7, CLGN, ZWILCH, DNAJC9, AHCY, SSTR1, SRPRA, GIT2, TUFM, AARS1, HNRNPD, GNG10, HTR1F, MCM2, SLC25A12, PDE6G, PSMD1, ATAD1, ATP4A, VPS35, OLA1,
MOGS, XPOT, ADRB3, OTULINL, ATP1A3, SLC25A24, CCR2, RASGRF1, GNB4, TUBB1, GNAT3, PRR4, PSMD12, ACACA, AIMP1, RPLP2, PRKACA, HSP90AA1, HADHA, ILKAP, ACLY, WDR77, CCT5, RPS6KA1, DDOST,
PCBP2, TBXA2R, NFKBIA, DNAJA2, ATP2B1, EEF2, DHX9, COPB2, ATL3, GNG5, EEF1D, CCT7, MSH2, GMPS, GNG8, TECR, DHCR7, MAPK1, CAP1, ADRB1, CXCL12, SLC1A5, UQCRC2, MAPK14, PPP1CC,
IDH1, HARS1, OGDHL, OPRL1, PAICS, HRH1, BDKRB1, PSMD2, FASN, NRDC, SLC9A5, SRC, FDFT1, DHCR24, HTR7, DNM1L, SYNCRIP, HSP90AB4P, CYRIA, ADORA1, XPO4, GNAI1, GNA11, GRM4, PRKCB,
ATP2A2, BDKRB2, AP1B1, IPO5, GNB1, PRKCA, MAPK3, CSNK2B, GNB2, CYFIP1, LMAN2, SLC3A2, ADRA2C, CCT2, PSMD13, HAT1, MARS1, LANCL1, NONO, CTPS1, UBC, IKBKB, CXCR1, FKBP8, DNM3,
KHSRP, NIBAN1, MTA2, CCT6A, PFKP, TUBB3, FSHR, ADRA2A, PSMD3, CYRIB, NCSTN, NUCLEOLIN, SLC25A13, DLST, ALDH2, IDH2, PRKDC, CCT3, ATP6V1A, DRD4, SMAD2, EDNRB, GNG12, ESYT1, BZW2,
DARS1, IMPDH2, EIF4A2, GNA13, GNA15, CPSF6, ADRA2B, SCFD2, GNAI2, IMMT, GNB5, PIK3CG, GNG4, SERPINH1, M6PR, CAPN2, ALDH18A1, GNAQ, SSTR3, SSTR2, NCS1, RNPEP, ATP6V1H, GRM5, HSP90B1,
IARS1, HADHB, ABCD1, CCNB1, TNPO2, LPCAT2, SF3A1, ARRB1, CHRM4, IPO8, CSE1L, EIF3F, TRIP13, GNGT1, ATXN10, CSDE1, CLTB, TRIM28, PSMD11, F2R, PPA2, DDB1, LPCAT1, ACOT8, TMPO,
POLD1, ACTN3, GRM3, XRCC5, CCR4, PEBP1, PPP2CB, MDM2, GNGT2, SDHA, ARHGEF7, GNA14, CYFIP2, ADORA3, USP15, PTK2B, ATP1A4, EIF4A1, RPS6KA3, HSP90AA2P, RBBP4, RCVRN, PTCH1, PRKAG1, VCP,
PLAA, VDAC2, BABAM2, CSTF3, MYH9, HSP90AA4P, EXOC5, MYO1F, MCM4, HNRNPR, ESYT2, EEF1G, HEATR3, MCM6, HTR4, ERLIN1, GNG13, STAT3, PSMD14, PDCL, COPG2, OGDH, GIT1, DHX15, ATP2A1,
MYO1E, COPB1, DYNC1LI2, IKBKG, CAMK2D, ARHGEF2, DOCK8, AFG3L2, SCYL1, ACTN1, HTR1E, NDUFS1, CARS1, ATAD3C, CHRM3, SERPINB8, PHGDH, GRM6, DCTN2, SUN2, ATP2B3, GNAS, SSTR5, SFXN3, CHRM2,
HNRNPH1, GRK3, FAR1, TUBB8, NEDD8, ATP6V1B2, GRM7, GRM8, NCKAP1L, EIF4G1, DNM1, TUBB, UBA1, ALDH1L2, AGPAT5, TRAP1, OPRD1, CAV1, GARS1, ATP1A1, LCP1, KIF5A, PPP1CA, PSMC6, CNOT11,
CKAP4, EGFR, RNH1, CAT, CUL4B, CLTC, OPRM1, GALK1, ATAD3A, PDCD6IP, ERLIN2, BUB3, XRCC4, ITGB2, QARS, PLS1, GRM1, GNAI3, XRCC6, PLS3, ACTG1, TPP1, CARD9, CNOT3, EZR,
CXCR4, CAPZA1, HRH2, OPRK1, SURF4, KPNB1, EGF, HTR6, GART, OPLAH, HSP90AB2P, PLIN3, ATP2A3, EIF3H, PDC, NOMO1, LRPPRC, PDIA6, PRMT5, PSMC4, FPR1, EFTUD2, BAG6, TIMM50, PDGFRB,
UBA7, PDHA1, HDAC6, UBA52, MC4R, IPO7, PABPC1, RDX, EIF4G3, IKBIP, PPP1CB, CAND1, ZMPSTE24, GNG7, CUL4A, GNAL, KCNIP3, ACTN2, AP3B1, SCAMP3, DNM2, FAF2, SMO, KCTD12, COPG1,
SSTR4, ATP1A2, GNB3, HTR1D, WASHC5, KLC1, AP2B1, RARS1, AKAP12, ATP2B4, SART3
